Disease: retinitis pigmentosa 89
Species: Homo sapiens
Database: GenCC gene-disease validity submissions
Identifier: MONDO:0030071

Genes (1):
- KIF3B (kinesin family member 3B): limited (autosomal dominant, Ambry Genetics); strong (autosomal dominant, Labcorp Genetics (formerly Invitae)) PMID:32386558; moderate (autosomal dominant, PanelApp Australia) PMID:32386558
